# adhesion of symbiont to host

Organism: Mus musculus
Source: Gene Ontology annotations
Aspect: biological process
Evidence codes: IDA direct assay; IEA electronic annotation; ISO sequence orthology

The attachment of a symbiont to its host via either adhesion molecules, general stickiness, or other mechanisms. The host is defined as the larger of the organisms involved in a symbiotic interaction.

Genes annotated directly (9):
- Icam1 (intercellular adhesion molecule 1): involved in, IEA; ISO
- Gbp2 (guanylate binding protein 2): acts upstream of or within, IDA PMID:18025219
- Gbp7 (guanylate binding protein 7): acts upstream of or within, IDA PMID:18025219
- Nectin2 (nectin cell adhesion molecule 2): involved in, IEA; ISO
- Gbp3 (guanylate binding protein 3): acts upstream of or within, IDA PMID:18025219
- Gbp2b (guanylate binding protein 2b): acts upstream of or within, IDA PMID:18025219
- Gbp6 (guanylate binding protein 6): acts upstream of or within, IDA PMID:18025219
- Gbp9 (guanylate-binding protein 9): acts upstream of or within, IDA PMID:18025219
- Scarb1 (scavenger receptor class B, member 1): involved in, IEA; ISO

Shown not to apply (1):
- Hspd1 (heat shock protein 1 (chaperonin)): involved in, IDA PMID:20633027

Further genes annotated to more specific terms (7):
- Ace2 (angiotensin converting enzyme 2)
- Gas6 (growth arrest specific 6)
- Hsp90ab1 (heat shock protein 90 alpha (cytosolic), class B member 1)
- Lrrc15 (leucine rich repeat containing 15)
- Tmprss2 (transmembrane protease, serine 2)
- Zdhhc20 (zinc finger, DHHC domain containing 20)
- Zdhhc9 (zinc finger, DHHC domain containing 9)

Identifier: GO:0044406
Synonyms: adhesion to other organism involved in symbiotic interaction
Parent terms: is a biological process involved in interaction with host
Child terms with annotated genes: adhesion of symbiont to host cell (9)
